GO term: positive regulation of protein ubiquitination
Species: Homo sapiens
Database: Gene Ontology annotations
Description: Any process that activates or increases the frequency, rate or extent of the addition of ubiquitin groups to a protein.
Identifier: GO:0031398
Synonyms: up regulation of protein ubiquitination; up-regulation of protein ubiquitination; upregulation of protein ubiquitination
Parent terms: is a regulation of protein ubiquitination; is a positive regulation of protein modification by small protein conjugation or removal
Regulates: positively regulates protein ubiquitination
Child terms with annotated genes: positive regulation of ubiquitin-protein transferase activity (11); positive regulation of protein autoubiquitination (3); positive regulation of protein monoubiquitination (5); positive regulation of protein polyubiquitination (17)
Aspect: biological process
Evidence codes: IBA biological aspect of ancestor; IDA direct assay; IEA electronic annotation; IGI genetic interaction; IMP mutant phenotype; ISS sequence or structural similarity; NAS non-traceable author statement; TAS traceable author statement

Genes annotated directly (60):
- AMER1 (APC membrane recruitment protein 1): involved in, IDA (has input CTNNB1) PMID:17510365
- ANGPT1 (angiopoietin 1): involved in, IDA PMID:19689429
- AXIN1 (axin 1): involved in, IMP (part of positive regulation of transforming growth factor beta receptor signaling pathway) PMID:16601693
- BCL10 (BCL10 immune signaling adaptor): involved in, IDA PMID:14695475
- BIRC2 (baculoviral IAP repeat containing 2): involved in, IBA; IEA
- BIRC3 (baculoviral IAP repeat containing 3): involved in, IDA (has input RIPK1; has input RIPK2; has input RIPK3; has input UniProtKB:P57078) PMID:21931591; IBA; IEA
- CAV1 (caveolin 1): involved in, IMP (has input PTGS2) PMID:24089527
- CDK5RAP3 (CDK5 regulatory subunit associated protein 3): involved in, IDA PMID:16173922
- CENPS (centromere protein S): involved in, TAS PMID:20347428
- CENPX (centromere protein X): involved in, TAS PMID:20347428
- COMMD1 (copper metabolism domain containing 1): involved in, IDA PMID:17183367; IDA PMID:21741370; IBA
- CRY1 (cryptochrome circadian regulator 1): involved in, ISS; IEA
- CUL3 (cullin 3): involved in, IGI with RNAcentral:URS00001230A0_9606 (has input NFE2L2) PMID:24844779
- DERL1 (derlin 1): involved in, IDA (has input PTGS2) PMID:24089527
- DNAJA3 (DnaJ heat shock protein family (Hsp40) member A3): involved in, IDA PMID:15520177
- DNAJB2 (DnaJ heat shock protein family (Hsp40) member B2): involved in, IDA PMID:15936278
- FAM107A (family with sequence similarity 107 member A): involved in, IMP PMID:28604741
- FANCI (FA complementation group I): acts upstream of or within, IDA PMID:18931676 | involved in, IBA
- FBXO4 (F-box protein 4): involved in, IDA PMID:16275645; IDA (has input TERF1) PMID:24389012; IEA
- FBXW7 (F-box and WD repeat domain containing 7): involved in, IDA PMID:12628165
- GSK3A (glycogen synthase kinase 3 alpha): involved in, IMP (has input RICTOR) PMID:25897075; IEA
- GSK3B (glycogen synthase kinase 3 beta): involved in, IDA PMID:29142209; IEA
- HDAC3 (histone deacetylase 3): involved in, ISS; IEA
- HSPA5 (heat shock protein family A (Hsp70) member 5): involved in, IEA
- HSPBP1 (HSPA (Hsp70) binding protein 1): involved in, IDA PMID:16831871
- HUWE1 (HECT, UBA and WWE domain containing E3 ubiquitin protein ligase 1): involved in, IDA PMID:20534529
- INAVA (innate immunity activator): involved in, IMP PMID:29420262; IBA; IEA
- KDM1A (lysine demethylase 1A): acts upstream of or within, IMP PMID:24217620
- KLHL40 (kelch like family member 40): involved in, ISS
- LAPTM5 (lysosomal protein transmembrane 5): involved in, IEA; ISS PMID:8661146
- LRRK2 (leucine rich repeat kinase 2): involved in, IDA PMID:16352719; IDA (has input SPAG9) PMID:20173330
- MALT1 (MALT1 paracaspase): involved in, NAS PMID:18223652
- MAPK9 (mitogen-activated protein kinase 9): involved in, IEA
- MYCBP2 (MYC binding protein 2): involved in, IDA PMID:20534529; IEA
- NDFIP1 (Nedd4 family interacting protein 1): involved in, IDA PMID:25631046; IBA
- NSMCE3 (NSE3 component of SMC5/6 complex): involved in, IDA PMID:20864041
- PAXIP1 (PAX interacting protein 1): involved in, ISS; IEA
- PHF23 (PHD finger protein 23): involved in, IMP PMID:25484098; IBA
- PINK1 (PTEN induced kinase 1): involved in, ISS
- PRICKLE1 (prickle planar cell polarity protein 1): involved in, IDA PMID:17030191
- PSMD10 (proteasome 26S subunit, non-ATPase 10): involved in, IMP PMID:16023600
- PTTG1IP (PTTG1 interacting protein): acts upstream of or within, IDA PMID:24506068
- RASSF1 (Ras association domain family member 1): involved in, IDA PMID:18566590
- RIPK2 (receptor interacting serine/threonine kinase 2): involved in, IMP PMID:15620648; NAS (has input IRF5) PMID:22412986
- SENP2 (SUMO specific peptidase 2): involved in, IMP PMID:22028379
- SEPTIN4 (septin 4): involved in, IDA PMID:21185211
- SPHK1 (sphingosine kinase 1): involved in, IDA PMID:20577214
- SPRTN (SprT-like N-terminal domain): involved in, IDA PMID:22681887
- STUB1 (STIP1 homology and U-box containing protein 1): involved in, IDA PMID:11146632; IDA PMID:16831871; IEA
- TBC1D7 (TBC1 domain family member 7): involved in, IDA PMID:17658474
- TRAF6 (TNF receptor associated factor 6): involved in, NAS (has input IRF5) PMID:22412986
- TRIB3 (tribbles pseudokinase 3): involved in, IEA; ISS PMID:16794074
- TSPYL5 (TSPY like 5): involved in, IDA PMID:21170034
- UBB (ubiquitin B): involved in, IDA (has input PRKN) PMID:24660806
- UBE2D1 (ubiquitin conjugating enzyme E2 D1): involved in, IDA PMID:16275645
- UBE2L3 (ubiquitin conjugating enzyme E2 L3): involved in, IGI with FBXW7 PMID:12628165
- UBE3A (ubiquitin protein ligase E3A): involved in, IDA PMID:17108031
- UBQLN1 (ubiquilin 1): involved in, IDA PMID:23307288
- WFS1 (wolframin ER transmembrane glycoprotein): involved in, IDA (has input ATF6; part of ERAD pathway) PMID:20160352; ISS (has input UniProtKB:F6VAN0); IEA
- XIAP (X-linked inhibitor of apoptosis): involved in, IDA (has input RIPK1; has input RIPK2; has input RIPK3; has input UniProtKB:P57078) PMID:21931591; IBA

Genes annotated directly: involved in, IBA (4):
- FBXO33 (F-box protein 33)
- BIRC8 (baculoviral IAP repeat containing 8)
- NDFIP2 (Nedd4 family interacting protein 2)
- BIRC7 (baculoviral IAP repeat containing 7)

Further genes annotated to more specific terms (29):
ARRDC3, ARRDC4, BMI1, CDC14B, CDC20, DDX3X, FANCM, FZR1, GABARAP, HAMP, IP6K2, KCTD10, MAGEA2, MAGEC2, MARCHF7, MTA1, NOD2, PDCD6, PEF1, PRKN, PTPN22, RBX1, RPS2, SPSB4, UBE2C,
UBE2N, UBE2S, UBE2V1, UBE2V2
